Organism: Mus musculus
Source: TFLink, small- and large-scale evidence (part 2 of 3)

Targets, continued:
Gm11042, Gm11149, Gm11168, Gm11175, Gm11444, Gm11627, Gm11733, Gm13090, Gm14393, Gm14401, Gm15217, Gm15446, Gm17349, Gm17535, Gm17606, Gm19426, Gm20390, Gm20422, Gm20449, Gm20458, Gm20503, Gm20517, Gm20521, Gm20537, Gm20604,
Gm20695, Gm20696, Gm20715, Gm20721, Gm20730, Gm21738, Gm21836, Gm21863, Gm21981, Gm21985, Gm21992, Gm26566, Gm26602, Gm26920, Gm26938, Gm27021, Gm27029, Gm28036, Gm28041, Gm28043, Gm28047, Gm28051, Gm28053, Gm28539, Gm28557,
Gm28778, Gm29394, Gm29427, Gm29609, Gm2a, Gm3336, Gm3625, Gm37240, Gm37988, Gm42688, Gm42791, Gm42878, Gm42957, Gm43552, Gm43720, Gm44503, Gm49342, Gm5084, Gm5113, Gm5134, Gm5148, Gm5444, Gm5447, Gm5464, Gm5468,
Gm5475, Gm5617, Gm6034, Gm6871, Gm6899, Gm7008, Gm867, Gm973, Gm9903, Gm9918, Gm9922, Gm9949, Gm9958, Gm9978, Gmcl1, Gmeb1, Gmeb2, Gmfb, Gmfg, Gmpr, Gmpr2, Gmps, Gna11, Gna13, Gnai1,
Gnai2, Gnal, Gnao1, Gnas, Gnat1, Gnaz, Gnb1, Gnb1l, Gnb2, Gnb3, Gnb4, Gne, Gng10, Gng12, Gng13, Gng3, Gng5, Gng7, Gngt2, Gnl2, Gnl3, Gnpat, Gnpda1, Gnpda2, Gnpnat1,
Gnptab, Gnptg, Gns, Golga1, Golga2, Golga3, Golga5, Golga7, Golim4, Golm1, Golm2, Golph3, Golph3l, Gon7, Gopc, Gorasp2, Gosr1, Gosr2, Got1, Got2, Gp1bb, Gpaa1, Gpalpp1, Gpam, Gpat3,
Gpat4, Gpatch1, Gpatch11, Gpatch3, Gpatch4, Gpatch8, Gpbp1, Gpbp1l1, Gpc1, Gpc2, Gpc3, Gpc4, Gpc6, Gpcpd1, Gpd1l, Gpd2, Gphn, Gpi1, Gpld1, Gpn3, Gpr107, Gpr108, Gpr12, Gpr135, Gpr137,
Gpr137c, Gpr146, Gpr153, Gpr155, Gpr157, Gpr158, Gpr15lg, Gpr160, Gpr161, Gpr176, Gpr180, Gpr19, Gpr20, Gpr27, Gpr3, Gpr35, Gpr4, Gpr45, Gpr55, Gpr62, Gpr63, Gpr83, Gpr85, Gpr88, Gprasp1,
Gprc5a, Gprc5c, Gprin3, Gps1, Gpsm1, Gpsm2, Gpsm3, Gpt2, Gpx1, Gpx5, Gpx7, Gramd1a, Gramd1b, Gramd2a, Gramd2b, Gramd4, Grap, Grb10, Grb14, Grb2, Grb7, Grcc10, Greb1, Greb1l, Grem2,
Grhpr, Gria1, Gria2, Gria4, Grid2, Grid2ip, Grifin, Grik2, Grik4, Grin1, Grin2a, Grin2c, Grip2, Grk2, Grk4, Grk5, Grm2, Grm8, Grn, Grp, Grpel2, Grwd1, Gsap, Gsdma, Gsdmc,
Gsdmd, Gse1, Gsk3a, Gsk3b, Gskip, Gsn, Gspt1, Gss, Gsta2, Gsta3, Gstcd, Gstm1, Gstm2, Gstm4, Gstm5, Gsto1, Gsto2, Gstp2, Gstp3, Gstt2, Gstz1, Gsx1, Gtf2a1, Gtf2a2, Gtf2b,
Gtf2e1, Gtf2e2, Gtf2f1, Gtf2f2, Gtf2h1, Gtf2h2, Gtf2h3, Gtf2h4, Gtf2h5, Gtf2i, Gtf2ird1, Gtf2ird2, Gtf3a, Gtf3c2, Gtf3c3, Gtf3c4, Gtf3c6, Gtpbp10, Gtpbp2, Gtpbp3, Gtpbp4, Gtpbp6, Gtpbp8, Gtse1, Gtsf1,
Guca1b, Gucd1, Gucy1a2, Guf1, Guk1, Gulp1, Gusb, Gxylt1, Gyg1, Gypa, Gys1, Gzf1, H1f1, H1f10, H1f2, H1f3, H1f4, H1f5, H1f8, H2-Aa, H2-D1, H2-K1, H2-M5, H2-Q10, H2-Q2,
H2-Q4, H2-Q6, H2-Q7, H2-T13, H2-T22, H2-T24, H2-T25, H2ac10, H2ac11, H2ac12, H2ac13, H2ac15, H2ac20, H2ac21, H2ac22, H2ac23, H2ac4, H2ac6, H2ac7, H2ac8, H2aj, H2ax, H2az1, H2az2, H2bc12,
H2bc18, H2bc21, H2bc27, H2bc3, H2bc4, H2bc7, H3-3a, H3c1, H3c2, H4c1, H60b, H6pd, Habp4, Hacd2, Hacd3, Hace1, Hacl1, Hadha, Hagh, Haghl, Hap1, Hapln1, Hapln2, Hapln3, Hapln4,
Hars1, Hars2, Has2, Haspin, Hat1, Haus1, Haus2, Haus4, Haus5, Haus6, Haus7, Haus8, Hax1, Hbb-bs, Hbb-y, Hbegf, Hbp1, Hbq1a, Hbs1l, Hc, Hcar2, Hccs, Hcfc1r1, Hck, Hcn1,
Hcrtr1, Hcrtr2, Hdac1, Hdac10, Hdac11, Hdac4, Hdac5, Hdac6, Hdac7, Hdac8, Hddc2, Hddc3, Hdgf, Hdgfl3, Hdhd2, Hdhd3, Hdhd5, Hdlbp, Heatr3, Heatr4, Heatr5a, Heatr5b, Heatr6, Hebp1, Heca,
Hectd1, Hectd2, Hectd3, Hectd4, Hecw2, Helb, Hells, Helq, Helz, Hemk1, Henmt1, Heph, Herc1, Herc2, Herc3, Herpud1, Herpud2, Hes1, Hes2, Hes6, Hexa, Hexb, Hexd, Hexim1, Hexim2,
Hey2, Heyl, Hgs, Hhex, Hhla1, Hibadh, Hibch, Hic2, Hid1, Hif1a, Hif1an, Higd1a, Higd2a, Hikeshi, Hilpda, Hinfp, Hint1, Hint2, Hint3, Hip1, Hip1r, Hipk1, Hipk2, Hipk3, Hipk4,
Hira, Hirip3, Hist1h2ap, Hivep1, Hivep2, Hivep3, Hjurp, Hk2, Hlcs, Hlf, Hltf, Hlx, Hmbox1, Hmces, Hmcn1, Hmg20a, Hmg20b, Hmga1, Hmga2, Hmgb1, Hmgb3, Hmgcll1, Hmgn1, Hmgn2, Hmgxb3,
Hmgxb4, Hmox1, Hmox2, Hmx2, Hmx3, Hnf1b, Hnrnpa0, Hnrnpa1, Hnrnpa2b1, Hnrnpa3, Hnrnpab, Hnrnpc, Hnrnpd, Hnrnpdl, Hnrnpf, Hnrnph1, Hnrnph2, Hnrnph3, Hnrnpk, Hnrnpl, Hnrnpll, Hnrnpm, Hnrnpu, Hnrnpul1, Hnrnpul2,
Hoga1, Homer1, Homer2, Homer3, Hook1, Hook2, Hook3, Hormad2, Hoxa1, Hoxa10, Hoxa5, Hoxb6, Hoxb8, Hoxd13, Hoxd8, Hp1bp3, Hpca, Hpf1, Hpgds, Hpn, Hps3, Hps5, Hps6, Hpse2, Hr,
Hrh2, Hrh3, Hrk, Hrob, Hs2st1, Hs3st1, Hs3st2, Hs3st5, Hs6st1, Hs6st3, Hsbp1, Hscb, Hsd11b1, Hsd17b11, Hsd17b14, Hsd17b7, Hsd3b7, Hsdl2, Hsf1, Hsf2, Hsf2bp, Hsf3, Hsf4, Hsh2d, Hsp90aa1,
Hsp90ab1, Hsp90b1, Hspa12a, Hspa13, Hspa1a, Hspa1b, Hspa1l, Hspa4, Hspa4l, Hspa5, Hspa8, Hspa9, Hspb1, Hspb6, Hspb8, Hspb9, Hspbap1, Hspbp1, Hspd1, Hspe1, Hspg2, Htr3a, Htr5a, Htr6, Htra1,
Htra2, Htra4, Hus1, Hus1b, Huwe1, Hvcn1, Hyal1, Hyal2, Hycc2, Hykk, Hyls1, Hyou1, Hypk, Iah1, Iars2, Iba57, Ibtk, Ica1, Ica1l, Icam1, Icam2, Ice1, Icmt, Icos, Icosl,
Id1, Id2, Id3, Id4, Idh1, Idh2, Idh3a, Idh3b, Idi1, Ido2, Idua, Ier2, Ier3, Ier3ip1, Ier5l, Iffo1, Iffo2, Ifi204, Ifi213, Ifi214, Ifi27l2a, Ifi27l2b, Ifi30, Ifit2, Ifitm1,
Ifitm3, Ifitm7, Ifna13, Ifnar1, Ifnar2, Ifngr1, Ifngr2, Ifrd1, Ifrd2, Ift122, Ift172, Ift20, Ift22, Ift25, Ift38, Ift46, Ift52, Ift56, Ift57, Ift70a1, Ift80, Ift81, Ift88, Iftap, Igbp1,
Igdcc3, Igdcc4, Igf1, Igf2bp1, Igf2bp2, Igf2bp3, Igf2r, Igfbp2, Igfbp4, Igfbp5, Igfbp7, Igfbpl1, Ighmbp2, Ighv1-67, Ighv5-12-4, Igkv4-61, Igkv8-28, Igsf11, Igsf3, Igsf8, Igsf9, Igsf9b, Ihh, Iho1, Ik,
Ikbip, Ikbke, Ikbkg, Ikzf2, Ikzf3, Ikzf5, Il11ra1, Il12b, Il16, Il17ra, Il17rb, Il17rd, Il20ra, Il22, Il22b, Il27ra, Il2ra, Il2rb, Il33, Il3ra, Il4i1, Il6ra, Il6st, Il7, Il7r,
Ildr1, Ilf2, Ilf3, Ilk, Ilkap, Ilrun, Immp2l, Immt, Imp3, Impa2, Impdh1, Impdh2, Inava, Inca1, Ing1, Ing2, Ing3, Ing4, Ing5, Inha, Inhca, Inip, Inka2, Ino80b, Ino80d,
Ino80e, Inpp4a, Inpp4b, Inpp5a, Inpp5d, Inpp5e, Inpp5f, Inpp5k, Inppl1, Insig2, Insm1, Insr, Insyn2a, Ints1, Ints10, Ints12, Ints14, Ints3, Ints5, Ints6, Ints6l, Ints7, Ints8, Ints9, Invs,
Ip6k1, Ipcef1, Ipmk, Ipo4, Ipo5, Ipo7, Ipo8, Ipo9, Ipp, Ippk, Iqcb1, Iqcc, Iqce, Iqcg, Iqgap1, Iqgap2, Iqgap3, Iqsec1, Irag2, Irak2, Irak3, Irak4, Irf1, Irf2, Irf2bp2,
Irf2bpl, Irf5, Irf6, Irf8, Irf9, Irgm1, Irgm2, Irgq, Irs1, Irs2, Irs3, Irx1, Irx2, Irx6, Iscu, Isg20l2, Isl1, Isl2, Islr2, Ism1, Ism2, Isoc1, Ist1, Isy1, Itfg1,
Itga10, Itga2, Itga2b, Itga3, Itga4, Itga6, Itga8, Itga9, Itgav, Itgb1, Itgb3, Itgb3bp, Itgb4, Itgb7, Itgb8, Itgbl1, Itm2b, Itpa, Itpk1, Itpka, Itpkb, Itpkc, Itpr1, Itpr2, Itpr3,
Itprid2, Itprip, Itpripl2, Itsn1, Itsn2, Ivns1abp, Izumo1, Izumo2, Izumo4, Jade1, Jade2, Jade3, Jag1, Jagn1, Jak1, Jak2, Jak3, Jakmip1, Jam2, Jam3, Jarid2, Jcad, Jhy, Jmjd1c, Jmjd4,
Jmjd6, Jmjd8, Josd1, Josd2, Jph1, Jtb, Jun, Jund, Jup, Kalrn, Kank1, Kank2, Kank3, Kank4, Kansl1, Kansl1l, Kansl2, Kansl3, Kars1, Kat14, Kat2a, Kat2b, Kat5, Kat6a, Kat6b,
Kat7, Kat8, Katna1, Katnal1, Katnb1, Kazald1, Kazn, Kbtbd11, Kbtbd12, Kbtbd2, Kbtbd3, Kbtbd4, Kbtbd6, Kbtbd7, Kbtbd8, Kcna3, Kcna7, Kcnab2, Kcnb1, Kcnb2, Kcnc1, Kcnc3, Kcnd2, Kcne1, Kcne3,
Kcng2, Kcnh1, Kcnh2, Kcnh4, Kcnh6, Kcnip2, Kcnip3, Kcnip4, Kcnj10, Kcnj12, Kcnj16, Kcnj4, Kcnk1, Kcnk10, Kcnk12, Kcnk13, Kcnk18, Kcnk5, Kcnk6, Kcnk9, Kcnma1, Kcnmb2, Kcnmb4, Kcnn2, Kcnn3,
Kcnn4, Kcnq1, Kcnq2, Kcnq3, Kcnq5, Kcns2, Kcns3, Kcnt1, Kcnt2, Kcp, Kctd1, Kctd10, Kctd11, Kctd13, Kctd15, Kctd17, Kctd18, Kctd19, Kctd2, Kctd20, Kctd21, Kctd3, Kctd5, Kctd6, Kctd8,
Kctd9, Kdelr1, Kdelr2, Kdelr3, Kdf1, Kdm1a, Kdm1b, Kdm2b, Kdm3a, Kdm3b, Kdm4c, Kdm4d, Kdm5a, Kdm5b, Kdm6a, Kdm7a, Kdm8, Kdr, Kdsr, Keap1, Keg1, Khdrbs1, Khdrbs3, Khk, Khnyn,
Khsrp, Kiaa0100, Kiaa0895, Kiaa1522, Kidins220, Kif11, Kif13a, Kif14, Kif15, Kif17, Kif18a, Kif1a, Kif1b, Kif1c, Kif20a, Kif20b, Kif21a, Kif21b, Kif23, Kif24, Kif26a, Kif26b, Kif2a, Kif3a, Kif3b,
Kif5b, Kif7, Kifap3, Kifc1, Kifc3, Kifc5b, Kin, Kirrel1, Kit, Kitl, Kiz, Kl, Klc2, Klc3, Klf10, Klf11, Klf13, Klf15, Klf16, Klf2, Klf3, Klf4, Klf5, Klf7, Klf8,
Klf9, Klhdc10, Klhdc2, Klhdc4, Klhdc7a, Klhdc8a, Klhdc8b, Klhl10, Klhl11, Klhl12, Klhl14, Klhl15, Klhl17, Klhl2, Klhl20, Klhl21, Klhl22, Klhl24, Klhl28, Klhl3, Klhl32, Klhl34, Klhl35, Klhl36, Klhl42,
Klhl5, Klhl7, Klhl9, Klk11, Klk7, Klre1, Kmo, Kmt2a, Kmt2b, Kmt2d, Kmt2e, Kmt5a, Kmt5b, Kmt5c, Knl1, Kntc1, Kpna1, Kpna2, Kpna3, Kpna4, Kpna6, Kpnb1, Kptn, Krabd3, Kras,
Krcc1, Kremen2, Kri1, Krit1, Krr1, Krt13, Krt18, Krt33a, Krt8, Krt86, Krtap12-1, Krtap12-22, Krtap12-23, Krtap4-26, Krtcap2, Krtcap3, Krtdap, Ksr1, Ksr2, Ktn1, Kxd1, Kyat1, Kyat3, L1td1, L2hgdh,
L3hypdh, L3mbtl1, L3mbtl2, L3mbtl3, Lacc1, Lactb, Lactb2, Lag3, Lama1, Lama3, Lama5, Lamb1, Lamb2, Lamb3, Lamc1, Lamc2, Lamp1, Lamp5, Lamtor1, Lamtor2, Lamtor3, Lamtor4, Lamtor5, Lap3, Laptm5,
Large1, Large2, Larp1, Larp1b, Larp4, Larp4b, Larp7, Lars1, Lars2, Las1l, Lasp1, Lats1, Lbhd1, Lbhd2, Lbp, Lbr, Lce1e, Lck, Lclat1, Lcmt2, Lcorl, Lcp1, Lctl, Ldaf1, Ldah,
Ldb1, Ldha, Ldhb, Ldlr, Ldlrad3, Ldlrad4, Ldlrap1, Lef1, Lefty2, Lekr1, Lemd1, Lemd2, Lemd3, Leng8, Leo1, Leprot, Letm2, Letmd1, Lfng, Lgals1, Lgals3, Lgals4, Lgals8, Lgi1, Lgr4,
Lgr6, Lhb, Lhcgr, Lhfpl2, Lhfpl4, Lhfpl7, Lhpp, Lhx2, Lhx3, Lhx5, Lhx6, Lias, Lifr, Lig1, Lig4, Lima1, Limch1, Limd1, Limd2, Limk1, Limk2, Lims1, Lin28a, Lin54, Lin7c,
Lin9, Lingo1, Lingo2, Lins1, Lipe, Liph, Lipt2, Litaf, Litafd, Lkaaear1, Llgl1, Llgl2, Lman1, Lman2, Lmbr1, Lmbr1l, Lmf1, Lmf2, Lmna, Lmnb1, Lmnb2, Lmntd1, Lmo2, Lmo4, Lmo7,
Lmtk2, Lmtk3, Lnpep, Lnpk, Lonp1, Lonp2, Lonrf2, Loxl3, Loxl4, Lpar1, Lpar2, Lpar3, Lpar5, Lpar6, Lpcat1, Lpcat2, Lpcat3, Lpcat4, Lpgat1, Lpin1, Lpin2, Lpin3, Lpp, Lrba, Lrch1,
Lrch3, Lrch4, Lrfn1, Lrfn2, Lrg1, Lrif1, Lrig2, Lrig3, Lrp11, Lrp12, Lrp2, Lrp2bp, Lrp3, Lrp4, Lrp5, Lrp6, Lrp8, Lrpap1, Lrpprc, Lrr1, Lrrc10b, Lrrc14, Lrrc15, Lrrc2, Lrrc24,
Lrrc27, Lrrc36, Lrrc3b, Lrrc3c, Lrrc40, Lrrc41, Lrrc42, Lrrc46, Lrrc47, Lrrc49, Lrrc51, Lrrc57, Lrrc58, Lrrc59, Lrrc63, Lrrc7, Lrrc71, Lrrc73, Lrrc74b, Lrrc75a, Lrrc8a, Lrrc8b, Lrrc8c, Lrrc8d, Lrrc9,
Lrrcc1, Lrrfip1, Lrrfip2, Lrriq3, Lrriq4, Lrrk1, Lrrn4, Lrrn4cl, Lrrtm3, Lrsam1, Lrwd1, Lsamp, Lsg1, Lsm1, Lsm10, Lsm11, Lsm14a, Lsm2, Lsm4, Lsm5, Lsm6, Lsm7, Lsm8, Lsp1, Lsr,
Lta, Lta4h, Ltbp1, Ltbp2, Ltbp4, Ltc4s, LTO1, Ltv1, Luc7l, Luc7l2, Luc7l3, Lurap1, Lurap1l, Luzp1, Lxn, Ly6e, Ly6g6c, Ly6g6d, Ly6g6e, Ly6h, Ly6k, Ly75, Lyn, Lynx1, Lypd1,
Lypla1, Lyplal1, Lyrm1, Lyrm2, Lyrm4, Lyrm9, Lysmd1, Lysmd2, Lysmd3, Lyst, Lyzl4, Lyzl6, Lzic, Lztfl1, Lzts1, Lzts2, Lzts3, M1ap, M6pr, Mab21l3, Macf1, Macrod1, Macroh2a1, Mad1l1, Mad2l1,
Mad2l2, Madcam1, Madd, Maea, Mael, Maf, Maf1, Mafa, Mafb, Maff, Mafg, Mafk, Mageb16, Mageb3, Maged1, Mageh1, Magi1, Magi2, Magi3, Magoh, Magohb, Magt1, Maip1, Mak16, Malsu1,
Malt1, Maml2, Maml3, Mamstr, Man1b1, Man2a1, Man2a2, Man2b2, Man2c1, Manba, Manbal, Manea, Maneal, Manf, Mansc1, Map10, Map1b, Map1lc3b, Map1s, Map2, Map2k1, Map2k3, Map2k4, Map2k5, Map2k6,
Map2k7, Map3k1, Map3k10, Map3k11, Map3k12, Map3k14, Map3k2, Map3k20, Map3k4, Map3k5, Map3k6, Map3k7, Map3k8, Map4, Map4k1, Map4k2, Map4k3, Map4k4, Map4k5, Map6, Map7, Map7d2, Mapda, Mapk1, Mapk10,
Mapk11, Mapk12, Mapk14, Mapk1ip1, Mapk1ip1l, Mapk3, Mapk6, Mapk7, Mapk8ip1, Mapk8ip2, Mapk8ip3, Mapk9, Mapkap1, Mapkapk2, Mapkapk3, Mapkapk5, Mapkbp1, Mapre1, Mapre2, Mapre3, Mapt, Marchf1, Marchf3, Marchf4, Marchf6,
Marchf7, Marchf8, Marcksl1, Marf1, Mark1, Mark2, Mars1, Mars2, Marveld1, Marveld2, Marveld3, Mas1, Maskbp3, Mast1, Mast3, Mast4, Mastl, Mat1a, Mat2a, Mat2b, Matcap1, Matk, Matr3, Mau2, Max,
Mb21d2, Mbd2, Mbd3, Mbd4, Mbd5, Mbd6, Mblac1, Mblac2, Mbnl2, Mbnl3, Mboat2, Mboat4, Mboat7, Mbp, Mbtd1, Mbtps1, Mbtps2, Mc1r, Mc5r, Mcat, Mcc, Mccc2, Mcee, Mcf2, Mcf2l,
Mcfd2, Mcl1, Mcm10, Mcm2, Mcm3ap, Mcm7, Mcm8, Mcmbp, Mcoln1, Mcoln2, Mcoln3, Mcph1, Mcrs1, Mctp1, Mcts1, Mcts2, Mcu, Mcub, Mcur1, Mdc1, Mdga1, Mdh1, Mdh1b, Mdh2, Mdk,
Mdm2, Mdm4, Mdn1, Mdp1, Meaf6, Mecom, Mecr, Med1, Med12, Med12l, Med13, Med13l, Med14, Med15, Med16, Med17, Med18, Med19, Med20, Med21, Med22, Med26, Med27, Med29, Med31,
Med4, Med6, Med7, Med9, Medag, Mef2a, Mef2d, Megf11, Megf8, Megf9, Mei4, Meig1, Meiob, Meiosin, Meis2, Meis3, Memo1, Men1, Mepce, Mepe, Mertk, Mesd, Mest, Met, Metap1,
Metap1d, Metrn, Mettl15, Mettl17, Mettl18, Mettl2, Mettl21a, Mettl22, Mettl25, Mettl25b, Mettl26, Mettl3, Mettl4, Mettl5, Mettl6, Mettl8, Mettl9, Mex3c, Mfap1a, Mfap1b, Mfap3, Mfap3l, Mfge8, Mfhas1, Mfn1,
Mfsd1, Mfsd11, Mfsd12, Mfsd2a, Mfsd2b, Mfsd8, Mga, Mgam, Mgarp, Mgat1, Mgat3, Mgat4a, Mgat4b, Mgat4e, Mgat4f, Mgat5, Mgat5b, Mgll, Mgme1, Mgst2, Mgst3, Mia2, Mia3, Mib1, Mib2,
Mical2, Micall2, Micu1, Micu2, Mid1, Mid1ip1, Mideas, Midn, Mief1, Mien1, Mier1, Mier2, Mif, Mif4gd, Miga2, Miip, Mill2, Mims1, Minar1, Mindy1, Mindy2, Mink1, Mipep, Mipol1, Mis18a,
Mis18bp1, Misp, Misp3, Mitd1, Mix23, Mki67, Mkks, Mknk1, Mknk2, Mkrn1, Mkrn2, Mkrn2os, Mkrn3, Mks1, Mkx, Mlana, Mlec, Mlf2, Mlh1, Mlh3, Mlkl, Mllt1, Mllt10, Mllt11, Mllt3,
Mlst8, Mlxip, Mlxipl, Mmaa, Mmachc, Mmadhc, Mmd, Mme, Mmgt2, Mmp11, Mmp17, Mmp9, Mmrn1, Mms19, Mms22l, Mmut, Mn1, Mnat1, Mnd1, Mndal, Mnmip1, Mns1, Mnx1, Moap1, Mob1a,
Mob1b, Mob3a, Mob3b, Mob3c, Mob4, Mocs2, Mog, Mogat1, Mogs, Mon1a, Mon1b, Mon2, Morc1, Morc2a, Morc2b, Morc3, Morf4l1, Morf4l2, Morn1, Morn2, Morn5, Mosmo, Mospd2, Mospd3, Mov10,
Mpc1, Mpc2, Mpdu1, Mpdz, Mpg, Mphosph10, Mpi, Mplkip, Mpp1, Mpp7, Mpped2, Mprip, Mpv17, Mpv17l, Mpz, Mpzl1, Mpzl2, Mpzl3, Mrap2, Mras, Mreg, Mrfap1, Mrgbp, Mrgprd, Mri1,
Mrm1, Mrm2, Mrnip, Mroh1, Mroh7, Mrpl1, Mrpl10, Mrpl11, Mrpl12, Mrpl13, Mrpl14, Mrpl15, Mrpl16, Mrpl17, Mrpl2, Mrpl20, Mrpl21, Mrpl22, Mrpl27, Mrpl28, Mrpl3, Mrpl30, Mrpl32, Mrpl33, Mrpl34,
Mrpl35, Mrpl38, Mrpl39, Mrpl40, Mrpl42, Mrpl44, Mrpl45, Mrpl48, Mrpl49, Mrpl50, Mrpl51, Mrpl52, Mrpl57, Mrpl58, Mrpl9, Mrps10, Mrps12, Mrps14, Mrps15, Mrps16, Mrps17, Mrps18a, Mrps18b, Mrps18c, Mrps2,
Mrps21, Mrps22, Mrps23, Mrps24, Mrps25, Mrps27, Mrps28, Mrps31, Mrps33, Mrps34, Mrps35, Mrps5, Mrps6, Mrps7, Mrs2, Mrtfb, Mrto4, Ms4a20, Ms4a5, Ms4a6d, Msantd3, Msc, Msgn1, Msh2, Msh3,
Msh4, Msh6, Msi2, Msl2, Msl3l2, Msmb, Msrb2, Mst1, Mst1r, Msto1, Msx1, Msx3, Mt-Cyb, Mt1, Mt2, Mt4, Mta2, Mta3, Mtarc2, Mtbp, Mtch1, Mtch2, Mtcl1, Mtcl2, Mtcp1,
Mtdh, Mterf1a, Mterf3, Mterf4, Mtf2, Mtfr1, Mtfr1l, Mtfr2, Mtg1, Mtg2, Mthfd1l, Mthfd2l, Mthfr, Mthfs, Mthfsd, Mtif2, Mtif3, Mtln, Mtmr10, Mtmr12, Mtmr14, Mtmr2, Mtmr3, Mtmr4, Mtmr6,
Mtmr7, Mtmr9, Mtnap1, Mtnd1, Mtnd2, Mtor, Mtpap, Mtpn, Mtr, Mtres1, Mtrf1l, Mtrr, Mtss1, Mtss2, Mttp, Mtus1, Mtus2, Mtx1, Mtx2, Mtx3, Muc20, Mul1, Mus81, Mutyh, Mvb12b,
Mvd, Mvp, Mxd3, Mxi1, Mxra8, Myadm, Myadml2, Myb, Mybbp1a, Mybl2, Mybpc2, Myc, Mycbp, Mycbp2, Mycl, Mycn, Myd88, Mydgf, Myef2, Myg1, Myh10, Myh14, Myh7b, Myh9, Myl12a,
Myl12b, Myl4, Myl6b, Mylip, Mylpf, Mymx, Mynn, Myo10, Myo15a, Myo18a, Myo1b, Myo1c, Myo1d, Myo1e, Myo1h, Myo3a, Myo5a, Myo5b, Myo6, Myo7a, Myo9a, Myo9b, Myorg, Mypop, Myrf,
Myrip, Mysm1, Mzf1, Mzt1, Mzt2, N4bp2l2, N4bp3, Naa12, Naa15, Naa16, Naa20, Naa25, Naa30, Naa35, Naa38, Naa40, Naa50, Naa60, Nab1, Nab2, Nabp1, Nabp2, Naca, Nacc1, Nacc2,
Nadk, Nadsyn1, Nae1, Naf1, Naga, Nagk, Nagpa, Nalcn, Nalf2, Nampt, Nanos1, Nanos3, Nanp, Nans, Nap1l4, Nap1l5, Napa, Napg, Naprt, Narf, Nars2, Nasp, Nat10, Nat8f1, Nat8f2,
Nat8f4, Nat8l, Natd1, Nav1, Nav2, Nav3, Naxd, Naxe, Nbea, Nbeal1, Nbeal2, Nbn, Ncald, Ncam1, Ncam2, Ncan, Ncapd2, Ncapg, Ncapg2, Ncaph, Ncaph2, Ncbp1, Ncbp2, Ncbp2as2, Ncbp3,
Ncdn, Nceh1, Ncf1, Ncf2, Nck1, Nckap1, Nckap5, Nckipsd, Ncln, Ncmap, Ncoa1, Ncoa2, Ncoa4, Ncoa5, Ncoa6, Ncoa7, Ncor2, Ncstn, Ndc1, Nde1, Ndel1, Ndfip1, Ndfip2, Ndnf, Ndor1,
Ndrg1, Ndrg2, Ndrg3, Ndrg4, Ndst3, Ndst4, Ndufa1, Ndufa10, Ndufa13, Ndufa2, Ndufa5, Ndufa6, Ndufa7, Ndufa8, Ndufab1, Ndufaf1, Ndufaf2, Ndufaf3, Ndufaf4, Ndufaf5, Ndufaf7, Ndufb10, Ndufb2, Ndufb3, Ndufb5,
Ndufb6, Ndufb7, Ndufb8, Ndufc1, Ndufc2, Ndufs1, Ndufs2, Ndufs3, Ndufs4, Ndufs5, Ndufs6, Ndufs7, Ndufs8, Ndufv1, Neb, Necab1, Necab2, Necap1, Necap2, Nectin1, Nectin2, Nedd4, Nedd4l, Nedd8, Nedd9,
Nefh, Nefm, Neil1, Neil3, Nek11, Nek2, Nek3, Nek4, Nek5, Nek8, Nek9, Nelfa, Nelfcd, Nelfe, Nell1, Nell2, Nemp2, Nes, Net1, Neu1, Neurl1a, Neurl3, Neurl4, Neurod1, Neurod4,
Neurog1, Nexn, Nf1, Nf2, Nfasc, Nfat5, Nfatc2, Nfatc3, Nfe2l1, Nfe2l2, Nfib, Nfic, Nfix, Nfkb1, Nfkb2, Nfkbia, Nfkbib, Nfkbid, Nfkbie, Nfkbil1, Nfkbiz, Nfs1, Nfu1, Nfx1, Nfxl1,
Nfyb, Nfyc, Ngb, Ngdn, Ngef, Ngly1, Nhej1, Nherf1, Nherf2, Nhlrc2, Nhlrc3, Nhs, Nhsl1, Niban1, Niban2, Nid2, Nif3l1, Nifk, Nim1k, Ninl, Nip7, Nipa2, Nipal3, Nipbl, Nipsnap1,
Nipsnap2, Nipsnap3b, Nisch, Nit1, Nkain1, Nkain3, Nkain4, Nkap, Nkapd1, Nkapl, Nkd1, Nkd2, Nkg7, Nkiras1, Nkiras2, Nkrf, Nktr, Nkx1-2, Nkx2-1, Nkx3-1, Nkx3-2, Nkx6-2, Nle1, Nlgn2, Nlk,
Nln, Nlrp4a, Nlrp4c, Nlrx1, Nmbr, Nme1, Nme4, Nme6, Nmnat1, Nmnat2, Nmnat3, Nmral1, Nmrk1, Nmt2, Nnat, Nnmt, Noa1, Noazfp, Nob1, Noc2l, Noc3l, Noc4l, Nod1, Nod2, Nog,
Nol11, Nol3, Nol4, Nol7, Nol8, Nol9, Nolc1, Nom1, Nomo1, Nop10, Nop14, Nop16, Nop2, Nop56, Nop58, Nop9, Nopchap1, Nos1, Nos1ap, Nosip, Nostrin, Notch1, Notch4, Notum, Nova1,
Noxo1, Noxred1, Npas1, Npas2, Npas4, Npc1, Npcd, Npdc1, Npepl1, Npepps, Nphp1, Nphp3, Nphp4, Nphs2, Npl, Nploc4, Npm1, Npm3, Npnt, Npr3, Nptn, Nptx2, Nptxr, Npy1r, Nqo1,
Nqo2, Nr1d1, Nr1h2, Nr1h3, Nr2c1, Nr2c2, Nr2f1, Nr2f6, Nr3c2, Nr4a1, Nr4a2, Nr4a3, Nr5a2, Nr6a1, Nradd, Nrarp, Nras, Nrbf2, Nrbp1, Nrdc, Nrep, Nrf1, Nrg2, Nrg4, Nrip1,
Nrip3, Nrl, Nrm, Nrn1l, Nrp2, Nrros, Nrtn, Nrxn1, Nrxn2, Nrxn3, Nsa2, Nsd1, Nsd3, Nsf, Nsfl1c, Nsg2, Nsl1, Nsmaf, Nsmce1, Nsmce2, Nsmce3, Nsmce4a, Nsrp1, Nsun2, Nsun4,
Nsun5, Nsun6, Nt5c1a, Nt5c2, Nt5c3, Nt5c3b, Nt5dc1, Nt5dc3, Nt5m, Ntaq1, Ntf5, Nthl1, Ntm, Ntmt1, Ntn3, Ntn4, Ntrk1, Ntrk2, Nuak1, Nub1, Nubp1, Nubpl, Nucleolin, Nudc, Nudcd1,
Nudt1, Nudt13, Nudt16, Nudt19, Nudt21, Nudt3, Nudt4, Nudt5, Nudt6, Nudt7, Nudt8, Nudt9, Nuf2, Nufip2, Nuggc, Numbl, Nup107, Nup133, Nup153, Nup155, Nup188, Nup205, Nup210, Nup214, Nup35,
Nup42, Nup43, Nup50, Nup54, Nup58, Nup62cl, Nup85, Nupr1, Nupr2, Nus1, Nusap1, Nutf2, Nvl, Nwd1, Nxf1, Nxpe3, Nxph1, Nxph3, Nxt1, Nyap1, Nynrin, Oacyl, Oard1, Oas1a, Oas1g,
Oas1h, Oasl2, Oat, Oaz2, Obsl1, Ocel1, Ocln, Odad1, Odad3, Odad4, Odc1, Odf2, Odf2l, Odr4, Ofd1, Oga, Ogdh, Ogfod1, Ogfod2, Ogfod3, Ogfr, Ogfrl1, Ogt, Oit3, Ola1,
Olfm1, Olfm3, Olfml2a, Olfml2b, Olfml3, Olig3, Oma1, Opa1, Opa3, Ophn1, Oplah, Opn1sw, Opn3, Oprd1, Oprk1, Oprm1, Or10ah1-ps1, Or10al2, Or12d13, Or12j3, Or13c25, Or2ag16, Or2ag2, Or2t48, Or4d10b,
Or5ak20, Or6d12, Or8h10, Or8u8, Or9k2b, Or9s13, Orai1, Orc1, Orc2, Orc3, Orc4, Orc5, Orc6, Ormdl1, Osbp, Osbp2, Osbpl10, Osbpl1a, Osbpl3, Osbpl5, Osbpl6, Osbpl7, Osbpl9, Oser1, Osgep,
Osgin2, Osm, Osmr, Osr2, Ost4, Ostm1, Otop1, Otop2, Otud1, Otud3, Otud4, Otud6b, Otud7b, Otulin, Ovca2, Oxa1l, Oxct1, Oxld1, Oxnad1, Oxr1, Oxsm, Oxsr1, P2rx4, P2rx5, P2ry1,
P2ry2, P2ry6, P3h1, P3h4, P4ha1, P4ha2, P4ha3, P4hb, P4htm, Pa2g4, Pabir2, Pabpc1, Pabpc1l, Pabpc4, Pabpc4l, Pabpc6, Pabpn1, Pacc1, Pacrg, Pacs1, Pacsin1, Pacsin2, Padi1, Padi4, Paf1,
Pafah1b1, Pafah1b2, Pafah1b3, Pafah2, Pag1, Pagr1a, Paics, Paip1, Paip2, Paip2b, Pak1ip1, Pak2, Pak6, Pakap, Palb2, Pald1, Palld, Palm, Palm3, Palmd, Pals2, Pam, Pan3, Pank1, Pank2,
Pank3, Panx1, Panx3, Papln, Papolb, Papolg, Pappa2, Papss1, Paqr5, Paqr6, Paqr7, Paqr8, Pard3, Pard3b, Pard6a, Pard6b, Park7, Parl, Parm1, Parp11, Parp12, Parp16, Parp2, Parp3, Parp4,
Parp6, Pars2, Parva, Pasd1, Pask, Pate2, Patj, Patl1, Patz1, Pawr, Pax2, Pax5, Pax6, Pax7, Paxbp1, Paxip1, Paxx, Pbk, Pbld1, Pbld2, Pbrm1, Pbx1, Pbx2, Pbx4, Pcbd2,
Pcbp1, Pcbp2, Pcbp3, Pcbp4, Pcca, Pccb, Pcdh1, Pcdh11x, Pcdh15, Pcdh17, Pcdh18, Pcdh7, Pcdh9, Pcdha4b, Pcdhac1, Pcdhga11, Pcdhga3, Pcdhga5, Pcdhgb4, Pcdhgb6, Pcdhgc4, Pcdhgc5, Pced1a, Pced1b, Pcf11,
Pcgf1, Pcgf2, Pcgf3, Pcgf5, Pcid2, Pcif1, Pcm1, Pcmt1, Pcmtd1, Pcmtd2, Pcna, Pcnp, Pcnt, Pcnx1, Pcnx3, Pcnx4, Pcolce, Pcolce2, Pcp2, Pcsk1, Pcsk2, Pcsk5, Pcsk6, Pcsk7, Pcx,
Pcyox1, Pcyox1l, Pcyt1a, Pcyt2, Pdap1, Pdc, Pdcd10, Pdcd2, Pdcd5, Pdcd6, Pdcd6ip, Pdcd7, Pdcl3, Pde12, Pde1a, Pde1b, Pde3b, Pde4a, Pde4b, Pde4c, Pde4d, Pde4dip, Pde5a, Pde7a, Pde7b,
Pde8a, Pde9a, Pdf, Pdgfa, Pdgfc, Pdgfd, Pdgfra, Pdgfrl, Pdha2, Pdhb, Pdhx, Pdia2, Pdia3, Pdia5, Pdk1, Pdk2, Pdk4, Pdlim1, Pdlim2, Pdlim3, Pdlim5, Pdlim7, Pdp1, Pdp2, Pdpk1,
Pdpr, Pdrg1, Pds5a, Pds5b, Pdss1, Pdss2, Pdxdc1, Pdzd2, Pdzd7, Pdzd8, Pdzk1ip1, Pdzrn3, Pea15a, Peak1, Pear1, Pebp1, Pecr, Peds1, Pef1, Peg10, Peg12, Peli1, Pelp1, Pemt, Pepd,
Per1, Per2, Perp, Pes1, Pet117, Pex1, Pex11b, Pex11g, Pex12, Pex13, Pex14, Pex16, Pex3, Pex5, Pex5l, Pex6, Pfas, Pfdn1, Pfdn2, Pfdn4, Pfdn5, Pfkfb2, Pfkfb3, Pfkfb4, Pfkl,
Pfkm, Pfkp, Pfn1, Pfn2, Pfn4, Pgam1, Pgap1, Pgap2, Pgap3, Pgap6, Pgbd1, Pgd, Pgghg, Pggt1b, Pgk1, Pgls, Pglyrp1, Pgm2, Pgm2l1, Pgp, Pgpep1, Pgrmc1, Pgrmc2, Pgs1, Phactr1,
Phactr2, Phactr3, Phactr4, Phax, Phb2, Phc2, Phc3, Pheta1, Pheta2, Phf1, Phf10, Phf11, Phf12, Phf13, Phf19, Phf20, Phf20l1, Phf21a, Phf21b, Phf23, Phf24, Phf3, Phf5a, Phf7, Phf8,
Phgdh, Phip, Phkb, Phkg1, Phkg2, Phlda1, Phlda3, Phldb1, Phldb2, Phldb3, Phlpp2, Phospho1, Phospho2, Phrf1, Phtf1, Phtf2, Phyh, Phyhd1, Phyhip, Phyhipl, Phykpl, Pi4ka, Pi4kb, Pias1, Pias2,
Pias3, Pias4, Picalm, Pidd1, Pierce2, Piezo1, Pigb, Pigc, Pigf, Pigk, Pigl, Pigm, Pign, Pigo, Pigp, Pigq, Pigs, Pigu, Pigv, Pigx, Pigyl, Pigz, Pih1d1, Pih1d2, Pik3c2b,
Pik3c2g, Pik3c3, Pik3ca, Pik3cb, Pik3cg, Pik3ip1, Pik3r1, Pik3r2, Pik3r3, Pik3r4, Pik3r5, Pik3r6, Pim3, Pimreg, Pin4, Pink1, Pinlyp, Pinx1, Pip4k2a, Pip4k2b, Pip4k2c, Pip4p1, Pip4p2, Pip5k1a, Pip5k1b,
Pip5k1c, Pip5kl1, Pipox, Pir, Pisd, Pithd1, Pitpna, Pitpnb, Pitpnm2, Pitrm1, Pitx2, Pitx3, Pja2, Pjvk, Pkd1, Pkd1l1, Pkd1l3, Pkd2, Pkdcc, Pkia, Pkib, Pkm, Pkmyt1, Pkn1, Pkn2,
Pkn3, Pknox1, Pknox2, Pkp2, Pkp4, Pla2g10, Pla2g15, Pla2g2c, Pla2g2d, Pla2g5, Pla2g7, Pla2r1, Plaat1, Plaat3, Plag1, Plagl1, Plagl2, Plaur, Plb1, Plbd2, Plcb1, Plcb3, Plcb4, Plcd1, Plcd3,
Plcd4, Plce1, Plch1, Plcl2, Plcxd1, Plcxd2, Pld3, Pld5, Pld6, Plec, Plek, Plek2, Plekha1, Plekha2, Plekha3, Plekha4, Plekha6, Plekha7, Plekha8, Plekhb1, Plekhd1, Plekhf1, Plekhf2, Plekhg1, Plekhg2,
Plekhg4, Plekhg5, Plekhh1, Plekhh2, Plekhm1, Plekhm3, Plekho1, Plekho2, Plgrkt, Plin2, Plin3, Plk1, Plk2, Plk3, Pllp, Plod1, Plod2, Plod3, Plp2, Plpp2, Plpp5, Plpp6, Plrg1, Pls1, Pls3,
Plscr1, Plscr3, Pltp, Plxdc1, Plxdc2, Plxna1, Plxna2, Plxna4, Plxnb1, Plxnb2, Plxnc1, Plxnd1, Pmaip1, Pmepa1, Pml, Pmm1, Pmm2, Pmpca, Pmpcb, Pms1, Pmvk, Pnisr, Pnkd, Pnkp, Pnliprp1,
Pnma2, Pnn, Pnp, Pnpla1, Pnpla2, Pnpla3, Pnpt1, Pnrc1, Poc1a, Poc1b, Podnl1, Podxl, Podxl2, Pofut1, Pofut2, Pola2, Pold1, Pold2, Pold3, Poldip2, Poldip3, Pole2, Pole3, Pole4, Polg,
Polg2, Polh, Poli, Polk, Poll, Polm, Polr1a, Polr1b, Polr1e, Polr1f, Polr1g, Polr1h, Polr1has, Polr2a, Polr2b, Polr2c, Polr2d, Polr2e, Polr2f, Polr2h, Polr2i, Polr2j, Polr2k, Polr2m, Polr3a,
Polr3b, Polr3c, Polr3d, Polr3e, Polr3f, Polr3g, Polr3gl, Polr3h, Polr3k, Polrmt, Pom121, Pomgnt1, Pomk, Pomp, Pomt1, Pomt2, Pon2, Pop1, Pop4, Pop7, Popdc3, Por, Pot1a, Pot1b, Pou2f1,
Pou2f2, Pou4f1, Pou4f3, Pou5f1, Ppa1, Ppa2, Ppan, Ppard, Ppargc1b, Ppat, Ppcs, Ppdpf, Ppef2, Ppfia1, Ppfia3, Ppfibp2, Pphln1, Ppia, Ppib, Ppic, Ppid, Ppie, Ppif, Ppil1, Ppil3,
Ppil4, Ppip5k1, Ppip5k2, Ppm1a, Ppm1b, Ppm1d, Ppm1e, Ppm1f, Ppm1h, Ppm1j, Ppm1k, Ppm1n, Ppme1, Ppox, Ppp1ca, Ppp1cb, Ppp1cc, Ppp1r10, Ppp1r11, Ppp1r12b, Ppp1r12c, Ppp1r13l, Ppp1r14bl, Ppp1r14d, Ppp1r15a,
Ppp1r15b, Ppp1r16a, Ppp1r16b, Ppp1r18, Ppp1r1a, Ppp1r2, Ppp1r21, Ppp1r26, Ppp1r35, Ppp1r37, Ppp1r3c, Ppp1r3e, Ppp1r7, Ppp1r8, Ppp1r9a, Ppp1r9b, Ppp2ca, Ppp2cb, Ppp2r1a, Ppp2r1b, Ppp2r2a, Ppp2r2b, Ppp2r2c, Ppp2r2d, Ppp2r3d,
Ppp2r5a, Ppp2r5b, Ppp2r5c, Ppp2r5e, Ppp3ca, Ppp3cb, Ppp3r1, Ppp4c, Ppp4r1, Ppp4r2, Ppp4r3a, Ppp4r3b, Ppp4r4, Ppp5c, Ppp6c, Ppp6r1, Ppp6r3, Pprc1, Ppt1, Pptc7, Ppwd1, Pradc1, Praf2, Prag1, Pramel1,
Pramel12, Pramel13, Pramel6, Prap1, Prc1, Prcp, Prdm1, Prdm10, Prdm14, Prdm15, Prdm16, Prdm4, Prdm5, Prdm6, Prdm9, Prdx1, Prdx2, Prdx5, Prdx6, Prelid1, Prelid2, Prelid3b, Prep, Prepl, Prickle1,
Prickle3, Prickle4, Prim1, Prim2, Prima1, Primpol, Prkaa1, Prkab1, Prkab2, Prkag1, Prkag2, Prkag3, Prkar2b, Prkcd, Prkce, Prkcg, Prkch, Prkci, Prkcq, Prkcsh, Prkcz, Prkd3, Prkg1, Prkn, Prkra,
Prkrip1, Prl3c1, Prlhr, Prm2, Prmt3, Prmt5, Prmt6, Prmt8, Prmt9, Prn, Prnd, Prnp, Procr, Prodh, Prodh2, Prokr2, Prorp, Prorsd1, Proser1, Proser2, Prox1, Prpf18, Prpf19, Prpf3, Prpf31,
Prpf38a, Prpf38b, Prpf39, Prpf4, Prpf40a, Prpf40b, Prpf4b, Prpf6, Prps1l3, Prpsap1, Prpsap2, Prr12, Prr13, Prr14, Prr14l, Prr15l, Prr23a3, Prr36, Prr5, Prrc1, Prrc2a, Prrc2b, Prrc2c, Prrg1, Prrg2,
Prrg4, Prrt1b, Prrt2, Prrt3, Prrx2, Prss16, Prss32, Prss36, Prss38, Prss41, Prss43, Prss44, Prss45, Prss46, Prss48, Prss50, Prune1, Prune2, Prxl2a, Prxl2c, Psap, Psat1, Psd, Psd3, Psd4,
Psen1, Psen2, Psenen, Psip1, Pskh1, Psma1, Psma2, Psma3, Psma4, Psma5, Psmb2, Psmb3, Psmb7, Psmb8, Psmc1, Psmc2, Psmc3, Psmc4, Psmc5, Psmc6, Psmd11, Psmd12, Psmd14, Psmd2, Psmd3,
Psmd5, Psmd6, Psmd7, Psmd8, Psmd9, Psme2, Psme3, Psme4, Psmf1, Psmg1, Psmg2, Psmg3, Psmg4, Psph, Psrc1, Pstk, Pstpip1, Ptbp1, Ptbp2, Ptbp3, Ptcd1, Ptcd2, Ptcd3, Ptch1, Ptch2,
Ptdss1, Ptdss2, Pten, Ptger4, Ptges2, Ptges3l, Ptgfrn, Ptgr3, Ptgs2, Pth1r, Pthlh, Ptk2, Ptk2b, Ptk7, Ptma, Ptms, Ptov1, Ptp4a1, Ptp4a2, Ptp4a3, Ptpa, Ptpdc1, Ptpn1, Ptpn12, Ptpn14,
Ptpn18, Ptpn2, Ptpn21, Ptpn23, Ptpn3, Ptpn4, Ptpn5, Ptpn6, Ptpn7, Ptpn9, Ptpra, Ptprc, Ptprcap, Ptprd, Ptpre, Ptprf, Ptprg, Ptprj, Ptprk, Ptprm, Ptprn2, Ptprr, Ptpru, Ptrh2, Ptrhd1,
Pts, Pttg1, Pttg1ip, Pttg1ip2, Ptx4, Pum1, Pum2, Pum3, Pura, Purb, Purg, Pus1, Pus10, Pus3, Pus7, Pus7l, Pusl1, Pvr, Pwp1, Pwwp2b, Pwwp3a, Pxdc1, Pxdn, Pxk, Pxn

Transcription factor: Trim28 (tripartite motif-containing 28)
